Organism: Homo sapiens
Source: Enrichr library Rummagene signatures
Set type: gene sets mined from supplementary tables of open-access papers
Resource: https://rummagene.com/

Labelled up (25):
GDPD2 LEAP2 SLC5A11 UGT2A3 CUBN NAT8 APOC2 EMP1 SLC15A1 F3 CIDEC SLC6A19 NAT8B SLC47A2 SLC2A2 LCT SLC47A1 SLC13A2 SLC5A12 CREB3L3 SLC26A3 RAB30 ACE2 PCK1 ALDH1A1

Set: PMC9120198-41467 2022 30489 MOESM12 ESM.xlsx-Late TA genes-Late TA Genes Up In Apc SRSF1
Study: PMC9120198
